Organism: Homo sapiens
Source: Harmonizome dataset GeneRIF Biological Term Annotations
Set type: biological term
Association: gene-biological term associations from literature-supported statements describing functions of genes
Measurement: association by literature curation

Genes (17):
ABCB1, BCL2L11, CCND1, DLC1, E2F1, GRN, HDAC1, HDAC8, HDAC9, MAP3K5, MMP12, MMP16, MMP2, PAEP, SERPINA1, VEGFC, VHL

Gene set: hydroxamic
